Organism: Homo sapiens
Source: Enrichr library Virus-Host PPI P-HIPSTer 2020
Set type: human proteins that interact, or are predicted to interact, with a virus or viral protein
Resource: http://phipster.org/

Genes (11):
SRC, EGFR, HLA-DMA, PVR, STAT1, TUBB, STAT3, ATM, GRB2, NMT1, B2M

Gene set: Enterovirus C capsid protein VP4
